mesodermal cell fate commitment (GO:0001710)
Mus musculus, miEAA, GO Annotations indirect mature

microRNAs (20):
mmu-miR-490-3p, mmu-miR-3475-3p, mmu-miR-470-5p, mmu-miR-30a-5p, mmu-miR-124-5p, mmu-miR-5114, mmu-miR-134-5p, mmu-miR-546, mmu-miR-296-5p, mmu-miR-466p-3p, mmu-miR-466b-3p, mmu-miR-30c-5p, mmu-miR-139-5p, mmu-miR-24-3p, mmu-miR-199a-3p, mmu-miR-466c-3p, mmu-miR-122-5p, mmu-miR-5133, mmu-miR-493-3p, mmu-miR-3089-5p
